Organism: Mus musculus
Source: Gene Ontology annotations
Aspect: molecular function
Evidence codes: IBA biological aspect of ancestor; IEA electronic annotation; ISO sequence orthology; ISS sequence or structural similarity

Genes annotated directly (6):
- Ctu2 (cytosolic thiouridylase subunit 2): enables, IBA
- Lias (lipoic acid synthetase): enables, IEA
- Mocs3 (molybdenum cofactor synthesis 3): enables, IEA; ISS; ISO; ISO (part of molybdopterin cofactor biosynthetic process; occurs in cytosol) PMID:23593335
- Mpst: enables, IEA
- Trmu (tRNA 5-methylaminomethyl-2-thiouridylate methyltransferase): enables, IEA
- Tst: enables, IEA; IBA

Further genes annotated to more specific terms (5):
Mocos Mocs2 Tstd3 Nfs1 Tstd1

GO term: sulfurtransferase activity
Catalysis of the transfer of sulfur atoms from one compound (donor) to another (acceptor).
Identifier: GO:0016783
Synonyms: sulphurtransferase activity
Parent terms: is a transferase activity, transferring sulphur-containing groups
Child terms with annotated genes: thiosulfate-cyanide sulfurtransferase activity (4); molybdenum cofactor sulfurtransferase activity (1); 3-mercaptopyruvate sulfurtransferase activity (1); lipoate synthase activity (1); molybdopterin synthase activity (1); cysteine desulfurase activity (1); thiosulfate-thiol sulfurtransferase activity (1); molybdopterin-synthase sulfurtransferase activity (1); tRNA-5-taurinomethyluridine 2-sulfurtransferase activity (1)
